African swine fever virus Lisbon 60/lis60: curated Gene Ontology annotations
Source: UniProt-GOA
Evidence codes: ISS sequence or structural similarity

host cell cytoplasm (cellular component, GO:0030430)
- p27 (IAP-like protein p27): located in, ISS

host cell endoplasmic reticulum membrane (cellular component, GO:0044167)
- Q65272 (Inner membrane protein p54): located in, ISS

virion membrane (cellular component, GO:0055036)
- Q65272: located in, ISS
